# protein tyrosine kinase activator activity

Organism: Canis lupus familiaris
Source: Gene Ontology annotations
Aspect: molecular function
Evidence codes: IBA biological aspect of ancestor; IEA electronic annotation; ISS sequence or structural similarity

Increases the activity of a protein tyrosine kinase, an enzyme which phosphorylates a tyrosyl phenolic group on a protein.

Genes annotated directly (4):
- A0A8I3Q225: enables, IBA; IEA
- AFAP1L2 (actin filament associated protein 1 like 2): enables, IBA; IEA
- CD24 (CD24 molecule): enables, IBA; IEA
- GHRL (ghrelin and obestatin prepropeptide): enables, ISS; IEA

Genes annotated directly: enables, IEA (6):
ABI1 EGFR ERBB3 GRM5 NRG1 PRKCD

Further genes annotated to more specific terms (11):
- AGRN (agrin)
- ALK (ALK receptor tyrosine kinase)
- ALKAL1 (ALK and LTK ligand 1)
- ALKAL2 (ALK and LTK ligand 2)
- ANGPT4 (angiopoietin 4)
- DGKQ (diacylglycerol kinase theta)
- EGF (epidermal growth factor)
- EREG (epiregulin)
- GREM1 (gremlin 1, DAN family BMP antagonist)
- HBEGF (heparin binding EGF like growth factor)
- NGF (nerve growth factor)

Identifier: GO:0030296
Parent terms: is a protein kinase activator activity
Child terms with annotated genes: transmembrane receptor protein tyrosine kinase activator activity (8); receptor signaling protein tyrosine kinase activator activity (3)
